microRNA set: Peak1
Species: Mus musculus
Database: miEAA, miRTarBase mature

microRNAs (3):
mmu-miR-129-5p, mmu-miR-1958, mmu-miR-186-5p
